ZNF180
Homo sapiens, miEAA, miRTarBase mature

microRNAs (24):
- hsa-miR-106a-5p
- hsa-miR-106b-5p
- hsa-miR-126-5p
- hsa-miR-16-1-3p
- hsa-miR-17-5p
- hsa-miR-20a-5p
- hsa-miR-20b-5p
- hsa-miR-2276-3p
- hsa-miR-335-3p
- hsa-miR-376a-3p
- hsa-miR-376b-3p
- hsa-miR-4708-3p
- hsa-miR-4772-3p
- hsa-miR-4795-3p
- hsa-miR-519d-3p
- hsa-miR-526b-3p
- hsa-miR-544a
- hsa-miR-548az-5p
- hsa-miR-548t-5p
- hsa-miR-6124
- hsa-miR-651-3p
- hsa-miR-6738-3p
- hsa-miR-6830-5p
- hsa-miR-93-5p
